# cellular response to UV

Organism: Homo sapiens
Source: Harmonizome dataset GO Biological Process Annotations 2025
Set type: biological process
Association: gene-biological process associations from curated gene annotations
Measurement: association by literature curation

Any process that results in a change in state or activity of a cell (in terms of movement, secretion, enzyme production, gene expression, etc.) as a result of an ultraviolet radiation (UV light) stimulus. Ultraviolet radiation is electromagnetic radiation with a wavelength in the range of 10 to 380 nanometers. (Gene Ontology, GO_0034644)

Genes (78):
ACTR5, ATF4, AURKB, BAK1, BMF, CASP9, CDPF1, CERS1, CNRIP1, COPS9, CREBBP, CUL4A, CUL4B, DDB1, DDB2, DHX36, EIF2AK4, EIF2S1, EP300, ERCC1, ERCC4, FBXW7, H2AC25, HYAL2, HYAL3,
INO80, KDM1A, MAP3K20, MAPK11, MAPK13, MAPK14, MC1R, METTL3, MFAP4, MINDY4, MMP1, MMP12, MMP2, MMP3, MMP9, MYC, N4BP1, NEDD4, NLRP1, NOC2L, NPM1, NSMCE3, OPN1SW, OPN3, OPN5,
PARP1, PCNA, POLD1, POLK, PPID, PRKCD, PTPRK, RBX1, RHBDD1, RHNO1, RPL26, RUVBL2, SDE2, SERPINA2, SIRT1, SMPD1, SPAM1, STK11, TAF1, TIMP1, TMEM161A, TP53, TRIAP1, USP28, XPA,
XPC, YY1, ZBTB1

Link: http://amigo.geneontology.org/amigo/term/GO:0034644
